# MP:0004733 abnormal thoracic cavity morphology

Organism: Mus musculus
Source: Enrichr library MGI Mammalian Phenotype 2017
Set type: genes associated with a phenotype

Genes (9):
Creb3l2, Cacna1s, Nkx2-1, Lama5, Nckap1l, Dnah11, Wnt5a, Ptch1, Foxh1
